Organism: Homo sapiens
Source: Harmonizome dataset Pathway Commons Protein-Protein Interactions
Set type: interacting protein
Association: protein-protein associations from low-throughput or high-throughput protein-protein interaction data
Measurement: association by data aggregation

Genes (15):
SERPINA5 ONECUT1 SERPINE2 F9 F12 SERPIND1 GP1BA SERPINF2 F2 HGF PROC TFPI2 KNG1 SERPINC1 HNF1A

Gene list: F11
coagulation factor XI. This gene encodes coagulation factor XI of the blood coagulation cascade. This protein is present in plasma as a zymogen, which is a unique plasma coagulation enzyme because it exists as a homodimer consisting of two identical polypeptide chains linked by disulfide bonds. During activation of the plasma factor XI, an internal peptide bond is cleaved by factor XIIa (or XII) in each of the two chains, resulting in activated factor XIa, a serine protease composed of two heavy and two light chains held together by disulfide bonds. This activated plasma factor XI triggers the middle phase of the intrisic pathway of blood coagulation by activating factor IX. Defects in this factor lead to Rosenthal syndrome, a blood coagulation abnormality. [provided by RefSeq, Jul 2008] (NCBI Entrez Gene Database, 2160)
Link: http://www.ncbi.nlm.nih.gov/gene/2160
